Phenotype: abnormal lens capsule morphology
Species: Mus musculus
Database: Mouse Genome Informatics, Mammalian Phenotype annotations of single-gene genotypes
Description: any structural anomaly of the elastic, clear, membrane-like structure, that is outer most layer of the lens
Identifier: MP:0003236
Parent terms: is a abnormal lens morphology
Child terms with annotated genes: ruptured lens capsule (15)

Genes whose perturbation gives this phenotype (13):
- Hsf4 (heat shock transcription factor 4): Hsf4<tm1Anak>/Hsf4<tm1Anak> PMID:15483628
- ec: ec/ec PMID:13969965
- Col4a1 (collagen, type IV, alpha 1): Col4a1<Acso>/Col4a1<+> PMID:17179069; Col4a1<F247>/Col4a1<+> PMID:17179069
- Nhs (NHS actin remodeling regulator): Nhs<Xcat>/Y PMID:8282045; Nhs<Xcat>/Nhs<Xcat> PMID:8282045
- Abi2 (abl interactor 2): Abi2<tm1Pen>/Abi2<tm1Pen> PMID:15572692
- Cgct (congenital cataract): Cgct/? PMID:5961700
- Cdkn2a (cyclin dependent kinase inhibitor 2A): Cdkn2a<tm1Cjs>/Cdkn2a<tm1Cjs> PMID:11891301
- Trpm3 (transient receptor potential cation channel, subfamily M, member 3): Trpm3<em1Alsh>/Trpm3<em1Alsh> PMID:33484482; Trpm3<em1Alsh>/Trpm3<tm1Lex> PMID:33484482
- Pex7 (peroxisomal biogenesis factor 7): Pex7<tm1Nbra>/Pex7<tm1Nbra> PMID:20060764
- cac (recessive cataract): cac/cac PMID:6029423
- Sparc (secreted acidic cysteine rich glycoprotein): Sparc<tm1Hwe>/Sparc<tm1Hwe> PMID:10079140
- Col4a5 (collagen, type IV, alpha 5): Col4a5<tm1Yseg>/Col4a5<+> PMID:23707242; Col4a5<tm1Yseg>/Y PMID:23707242
- Cryge (crystallin, gamma E): Cryge<t>/Cryge<+> PMID:1973159

Further genes annotated to more specific terms (10):
- Lim2 (lens intrinsic membrane protein 2)
- Tgfa (transforming growth factor alpha)
- Cat3 (dominant cataract 3)
- Cryaa (crystallin, alpha A)
- Cryga (crystallin, gamma A)
- Tbc1d20 (TBC1 domain family, member 20)
- Bcar3 (breast cancer anti-estrogen resistance 3)
- Gja8 (gap junction protein, alpha 8)
- Tdrd7 (tudor domain containing 7)
- Pxdn (peroxidasin)
